Gene list: HP_MULTIPLE_PLANTAR_CREASES
Species: Homo sapiens
Database: MSigDB 2026.2.Hs, Human Phenotype Ontology
Description: Multiple plantar creases
Exact source: HP:0008113

Members (5):
- ATP6V0A2 (ATPase H+ transporting V0 subunit a2)
- BRAF (B-Raf proto-oncogene, serine/threonine kinase)
- MAP2K1 (mitogen-activated protein kinase kinase 1)
- MAP2K2 (mitogen-activated protein kinase kinase 2)
- KRAS (KRas proto-oncogene, GTPase)
